Organism: Aspergillus nidulans FGSC A4
Source: Gene Ontology annotations
Aspect: biological process
Evidence codes: IBA biological aspect of ancestor; IEA electronic annotation

Genes annotated directly (2):
- ANIA_00395 (inorganic diphosphatase ippB): involved in, IBA; IEA
- ipp1 (inorganic diphosphatase IPP1): involved in, IBA; IEA

Further genes annotated to more specific terms (16):
- AN1769
- ANIA_00392 (endonuclease/exonuclease/phosphatase family protein)
- ANIA_00925 (SacI domain protein)
- ANIA_01292 (phosphatase PAP2 family protein)
- ANIA_01671 (phosphatase PAP2 family protein)
- ANIA_02124 (phosphatase PAP2 family protein)
- ANIA_02688 (PAP2 domain protein)
- ANIA_03841 (putative phosphoinositide phosphatase (Sac1))
- ANIA_04957 (galactokinase galE)
- ANIA_07314 (phosphatidylinositol-3,5-bisphosphate 5-phosphatase)
- ANIA_07745 (phosphatase family protein)
- ANIA_07995 (ribokinase)
- ANIA_08053 (putative inositol polyphosphate phosphatase)
- ANIA_08288 (SacI domain and endonuclease/exonuclease/phosphatase family protein)
- ANIA_11023 (putative inositol 5-phosphatase)
- qutG

GO term: phosphate-containing compound metabolic process
The chemical reactions and pathways involving the phosphate group, the anion or salt of any phosphoric acid.
Identifier: GO:0006796
Synonyms: phosphate metabolism
Parent terms: is a metabolic process
Child terms with annotated genes: phosphorylation (2); dephosphorylation (14)
